receptor guanylyl cyclase signaling pathway
Danio rerio, Gene Ontology annotations

The series of molecular signals initiated by an extracellular ligand binding to a receptor on the surface of the target cell where the receptor possesses guanylyl cyclase activity, and converts GTP to cGMP upon activation, and ending with the regulation of a downstream cellular process, e.g. transcription.

Identifier: GO:0007168
Synonyms: receptor guanylate cyclase signaling pathway; receptor guanylyl cyclase signalling pathway
Parent terms: is a enzyme-linked receptor protein signaling pathway
Aspect: biological process
Evidence codes: IBA biological aspect of ancestor

Genes annotated directly: involved in, IBA (7):
gucy2d gucy2g nppa nppb nppc npr1b npr2
